Organism: Mus musculus
Source: Gene Ontology annotations
Aspect: molecular function
Evidence codes: ISO sequence orthology

Genes annotated directly (3):
- Elp4 (elongator acetyltransferase complex subunit 4): enables, ISO
- Prkag2 (protein kinase, AMP-activated, gamma 2 non-catalytic subunit): enables, ISO
- Elp3 (elongator acetyltransferase complex subunit 3): enables, ISO

GO term: phosphorylase kinase regulator activity
Modulation of the activity of the enzyme phosphorylase kinase.
Identifier: GO:0008607
Parent terms: is a protein kinase regulator activity
